Organism: Homo sapiens
Source: MSigDB 2026.2.Hs, Human Phenotype Ontology

Members (6):
HLA-B, PTPN22, IL12B, P4HA2, HLA-DRB1, MLX

Gene set: HP_CAROTIDYNIA
Carotidynia. Pain or tenderness in the region of the carotid artery. [PMID:32809676, PMID:38522944]
Exact source: HP:6000944
